Organism: Candida albicans SC5314
Source: Gene Ontology annotations
Aspect: molecular function
Evidence codes: IBA biological aspect of ancestor; IEA electronic annotation

Genes annotated directly (3):
- CAALFM_C111250WA (microtubule-binding protein): enables, IEA
- CAALFM_C407220CA (cohesin-loading factor complex subunit): enables, IEA
- CAALFM_CR05560WA (TFIIH/NER complex subunit): enables, IEA

Genes annotated directly: enables, IBA (8):
- PAM18 (Pam18p)
- AHA1 (Aha1p)
- HCH1 (Hch1p)
- CAALFM_CR08420WA (uncharacterized protein)
- YDJ1 (type I HSP40 co-chaperone)
- CAALFM_C500350CA (uncharacterized protein)
- MDJ2 (Mdj2p)
- CAALFM_C601460CA (uncharacterized protein)

GO term: ATPase activator activity
Binds to and increases the activity of an ATP hydrolysis activity.
Identifier: GO:0001671
Synonyms: ATPase stimulator activity
Parent terms: is a molecular function activator activity
